Organism: Homo sapiens
Source: Probes & Drugs

Targets (43):
- ABL1 (ABL proto-oncogene 1, non-receptor tyrosine kinase): biochemical pActivity 5.35
- AURKB (aurora kinase B): biochemical pActivity 6.28
- BMP2K (BMP2 inducible kinase): biochemical pActivity 5.15
- CAMK1 (calcium/calmodulin dependent protein kinase I): biochemical pActivity 5.3
- CAMK1D (calcium/calmodulin dependent protein kinase ID): biochemical pActivity 5.8
- CAMK2A (calcium/calmodulin dependent protein kinase II alpha): biochemical pActivity 5.46
- CAMK2D (calcium/calmodulin dependent protein kinase II delta): biochemical pActivity 5.57
- CDK6 (cyclin dependent kinase 6): inhibitor; biochemical pActivity 5.68
- DCLK1 (doublecortin like kinase 1): biochemical pActivity 5.17
- DCLK3 (doublecortin like kinase 3): inhibitor; biochemical pActivity 8.35
- DMPK (DM1 protein kinase): biochemical pActivity 5.92
- FYN (FYN proto-oncogene, Src family tyrosine kinase): biochemical pActivity 5.96
- GRK7 (G protein-coupled receptor kinase 7): biochemical pActivity 5.37
- JAK1 (Janus kinase 1): biochemical pActivity 7.52; cellular pActivity 7.42
- JAK2 (Janus kinase 2): biochemical pActivity 6.77; cellular pActivity 6.77
- JAK3 (Janus kinase 3): biochemical pActivity 7.52; cellular pActivity 7.42
- KDR (kinase insert domain receptor): biochemical pActivity 6.0
- LCK (LCK proto-oncogene, Src family tyrosine kinase): biochemical pActivity 5.75
- LRRK2 (leucine rich repeat kinase 2): biochemical pActivity 6.07
- MAP2K1 (mitogen-activated protein kinase kinase 1): biochemical pActivity 6.37
- MAP4K2 (mitogen-activated protein kinase kinase kinase kinase 2): biochemical pActivity 5.32
- MARK2 (microtubule affinity regulating kinase 2): inhibitor; biochemical pActivity 5.76
- MARK3 (microtubule affinity regulating kinase 3): inhibitor; biochemical pActivity 5.88
- MKNK2 (MAPK interacting serine/threonine kinase 2): biochemical pActivity 5.8
- NUAK2 (NUAK family kinase 2): biochemical pActivity 6.38
- PDE4D (phosphodiesterase 4D): biochemical pActivity 4.77
- PKN1 (protein kinase N1): inhibitor; biochemical pActivity 6.91
- PKN2 (protein kinase N2): inhibitor; biochemical pActivity 6.92
- PKNB: biochemical pActivity 5.7
- PRKCA (protein kinase C alpha): inhibitor; biochemical pActivity 5.66
- PRKCD (protein kinase C delta): biochemical pActivity 5.7
- RET (ret proto-oncogene): biochemical pActivity 5.48
- ROCK1 (Rho associated coiled-coil containing protein kinase 1): biochemical pActivity 6.33
- ROCK2 (Rho associated coiled-coil containing protein kinase 2): biochemical pActivity 5.53
- RPS6KA1 (ribosomal protein S6 kinase A1): biochemical pActivity 5.85
- RPS6KA2 (ribosomal protein S6 kinase A2): biochemical pActivity 5.85
- RPS6KA6 (ribosomal protein S6 kinase A6): biochemical pActivity 5.92
- STK3 (serine/threonine kinase 3): biochemical pActivity 5.37
- TNK1 (tyrosine kinase non receptor 1): biochemical pActivity 6.19
- TNK2 (tyrosine kinase non receptor 2): biochemical pActivity 5.97
- TRPM6 (transient receptor potential cation channel subfamily M member 6): biochemical pActivity 5.16
- TYK2 (tyrosine kinase 2): biochemical pActivity 7.46; cellular pActivity 7.12
- ULK3 (unc-51 like kinase 3): biochemical pActivity 5.19

Compound: tofacitinib
